Organism: Aspergillus nidulans FGSC A4
Source: Gene Ontology annotations
Aspect: molecular function
Evidence codes: IEA electronic annotation

Genes annotated directly (1):
- ste20: enables, IEA

GO term: histone H2BS14 kinase activity
Catalysis of the reaction: histone H2B-serine (position 14) + ATP = histone H2B-phosphoserine (position 14) + ADP. This reaction is the addition of a phosphate group to the serine residue at position 14 of histone H2B.
Identifier: GO:0044025
Synonyms: histone kinase activity (H2B-S14 specific); histone serine kinase activity (H2B-S14 specific); histone-serine kinase activity (H2B-S14 specific)
Parent terms: is a protein serine/threonine kinase activity; is a histone H2B kinase activity
